# Highly expressed in Islet alpha cell

Organism: Rattus norvegicus
Source: miEAA, Cellular miRNAome Highly expressed mature

microRNAs (8):
rno-miR-192-5p, rno-let-7f-5p, rno-miR-7b, rno-miR-375-3p, rno-miR-125a-5p, rno-miR-191a-5p, rno-let-7c-5p, rno-miR-99b-5p
